# BRSK2

Organism: Homo sapiens
Source: Harmonizome dataset Kinase Library Serine Threonine Kinome Atlas
Set type: kinase
Association: substrate-kinase associations from high-thorughput phosphoproteomics data
Measurement: protein phosphorylation by PSPA

BR serine/threonine kinase 2.  (NCBI Entrez Gene Database, 9024)

Genes (100):
REM2, TTN, RIPOR2, TIAM1, PDZD2, RRAD, CASP9, RPTOR, RAB18, VIPAS39, KMT2D, ARHGAP30, YLPM1, ARHGEF17, DENND4C, DENND6A, KIF27, KIF23, TNS1, TJP2, EIF4G1, TLK1, BSN, PDE3B, ARAP2,
ZRANB1, ARHGAP19, KIAA1614, SLC18B1, GPSM2, SH3BP4, FCMR, PELI1, GTF2I, ADGRG2, CEP170B, SELENON, CFTR, NAV1, PRKAG2, PPP2R5D, SP140, ARHGAP4, CERT1, MTMR4, DTX2, PLEKHA5, PLEKHA6, RANBP2, NIN,
ALPL, KCTD20, AJM1, JAKMIP1, SYNE2, ULK1, FLNA, NUP98, APC, SRRM2, RSBN1, GEM, CHERP, DSP, ADCY6, TRIM3, TRIM2, RGS3, NCOA6, KLC2, KLC3, KLC4, UVSSA, NCAPH2, KCNK2,
CAVIN2, HMGB1, NOL10, SCLT1, GPR174, DMWD, OSBPL10, MAP3K7, NET1, CDK5R1, MELK, CCNY, UBR5, FOXO3, CCDC88B, MTCL2, FOXO1, SF1, TFAM, EPN2, REEP1, REEP3, REEP2, REEP4, MINK1
